M-Tolyl-guanidin
Homo sapiens, Probes & Drugs

Targets (5):
- HTR3A (5-hydroxytryptamine receptor 3A): biochemical pActivity 5.19; cellular pActivity 5.19
- HTR3B (5-hydroxytryptamine receptor 3B): biochemical pActivity 5.19; cellular pActivity 5.19
- HTR3C (5-hydroxytryptamine receptor 3C): biochemical pActivity 5.19; cellular pActivity 5.19
- HTR3D (5-hydroxytryptamine receptor 3D): biochemical pActivity 5.19; cellular pActivity 5.19
- HTR3E (5-hydroxytryptamine receptor 3E): biochemical pActivity 5.19; cellular pActivity 5.19
